Relations of Homo sapiens UBR1 in curated interaction databases, through Pathway Commons

UBR1 interacts with ACE2 (BioGRID) [PMID 37499664]; ADAMTS12 (IntAct/BioGRID) [PMID 26186194, 28514442, 33961781]; AGMAT (BioGRID) [PMID 33961781]; AMHR2 (BioGRID) [PMID 33961781]; ANXA3 (IntAct/BioGRID/HPRD) [PMID 16169070]; APBA1 (BioGRID) [PMID 33961781]; ARL15 (IntAct/BioGRID/HPRD) [PMID 16169070]; ARL3 (IntAct/BioGRID/HPRD) [PMID 16169070]; ARL4D (IntAct/BioGRID/HPRD) [PMID 16169070]; ATF3 (BioGRID) [PMID 32692156]; ATP6V1A (BioGRID) [PMID 22939629]; BAGE2 (BioGRID) [PMID 33961781]; BCL2L1 (IntAct/BioGRID) [PMID 21900206]; BMP7 (IntAct/BioGRID) [PMID 26186194, 28514442, 33961781]; BRCA1 (BioGRID) [PMID 26831064]; BRD7 (BioGRID) [PMID 30940648]; BTBD2 (IntAct/BioGRID/HPRD) [PMID 16169070]; BTLA (BioGRID) [PMID 33961781]; CBX7 (BioGRID) [PMID 33961781]; CBX8 (IntAct/BioGRID) [PMID 21282530]; CD244 (BioGRID) [PMID 33961781]; CDC42 (IntAct/BioGRID/HPRD) [PMID 16169070]; CDC6 (BioGRID) [PMID 8505328]; CFC1 (BioGRID) [PMID 33961781]; CHRDL1 (BioGRID) [PMID 33961781].
UBR1 interacts with CLCC1 (IntAct/BioGRID) [PMID 28514442, 33961781]; CLEC2D (BioGRID) [PMID 33961781]; CNR2 (IntAct/BioGRID) [PMID 31616248]; COPS9 (BioGRID) [PMID 33961781]; COX7A1 (BioGRID) [PMID 33961781]; CPQ (BioGRID) [PMID 33961781]; CRH (IntAct/BioGRID) [PMID 28514442, 33961781]; CRHBP (IntAct/BioGRID) [PMID 28514442, 33961781]; CRIPTO (BioGRID) [PMID 33961781]; CROCC (IntAct/BioGRID) [PMID 28514442]; CROCCP2 (BioGRID) [PMID 33961781]; CSE1L (BioGRID) [PMID 22939629]; CTSO (BioGRID) [PMID 33961781]; CUL2 (IntAct/BioGRID) [PMID 21145461]; DLEU1 (IntAct/BioGRID/HPRD) [PMID 16169070]; DMTN (IntAct/BioGRID) [PMID 26186194, 28514442, 33961781]; DNAJB11 (IntAct/BioGRID/HPRD) [PMID 16169070, 21900206]; DNPH1 (BioGRID) [PMID 22939629]; EDEM1 (BioGRID) [PMID 33961781]; EGFLAM (BioGRID) [PMID 33961781]; EPN3 (IntAct/BioGRID) [PMID 28514442, 33961781]; FAF1 (IntAct/BioGRID) [PMID 18775313]; FAF2 (IntAct/BioGRID) [PMID 18775313]; FEM1A (BioGRID) [PMID 33961781]; FGL1 (IntAct/BioGRID) [PMID 26186194, 28514442, 33961781].
UBR1 interacts with FOS (BioGRID) [PMID 17018293]; FTH1 (IntAct/BioGRID/HPRD) [PMID 16169070]; GADD45A (IntAct/BioGRID) [PMID 21900206]; GADD45GIP1 (BioGRID) [PMID 33961781]; GFAP (IntAct/BioGRID) [PMID 28514442, 33961781]; GNLY (BioGRID) [PMID 33961781]; GREM2 (BioGRID) [PMID 33961781]; GSK3B (IntAct/BioGRID) [PMID 21900206]; HERC5 (BioGRID) [PMID 35671810]; HEXB (IntAct) [PMID 32814053]; HLA-DPB1 (BioGRID) [PMID 33961781]; HNRNPA1 (BioGRID) [PMID 17643375]; HOXA7 (BioGRID) [PMID 33961781]; HSPA1A (BioGRID) [PMID 32687490]; HSPA1B (BioGRID) [PMID 32687490]; HSPA7 (BioGRID) [PMID 32687490]; IBSP (BioGRID) [PMID 33961781]; IGF2 (BioGRID) [PMID 33961781]; IL25 (BioGRID) [PMID 33961781]; INS (BioGRID) [PMID 33961781]; INSL5 (IntAct/BioGRID) [PMID 28514442, 33961781]; ITM2B (IntAct/BioGRID) [PMID 26186194, 28514442, 33961781]; KIAA1191 (BioGRID) [PMID 33961781]; KRT31 (BioGRID) [PMID 33961781]; KRT33B (BioGRID) [PMID 33961781].
UBR1 interacts with KRT86 (BioGRID) [PMID 33961781]; LAMA4 (IntAct/BioGRID/HPRD) [PMID 16169070]; LAMTOR3 (IntAct/BioGRID) [PMID 21900206]; LDLRAD4 (IntAct/BioGRID) [PMID 26186194, 28514442, 33961781]; LIPT1 (IntAct/BioGRID) [PMID 26186194, 28514442, 33961781]; LY6G5C (BioGRID) [PMID 33961781]; LYPD6B (BioGRID) [PMID 33961781]; METTL14 (BioGRID) [PMID 36597993]; MRM1 (IntAct/BioGRID) [PMID 26186194, 28514442, 33961781]; MRM2 (BioGRID) [PMID 33961781]; MRPL18 (BioGRID) [PMID 33961781]; MTG2 (BioGRID) [PMID 33961781]; MYC (BioGRID) [PMID 29467282]; NDUFA4L2 (IntAct/BioGRID/HPRD) [PMID 16169070]; NES (IntAct/BioGRID) [PMID 26496610, 33961781]; NPB (IntAct/BioGRID) [PMID 28514442, 33961781]; NR3C1 (BioGRID) [PMID 33229537]; NRP1 (IntAct/BioGRID) [PMID 28514442, 33961781]; NSFL1C (BioGRID) [PMID 18775313]; NTAN1 (BioGRID) [PMID 32366662]; NTAQ1 (BioGRID) [PMID 32366662]; NTRK1 (BioGRID) [PMID 25921289]; NUDT3 (IntAct/BioGRID) [PMID 21900206]; NXF1 (BioGRID) [PMID 22658674]; NXPH2 (IntAct/BioGRID) [PMID 26186194, 28514442, 33961781].
UBR1 interacts with PARL (IntAct/BioGRID) [PMID 31617661]; PDGFD (IntAct/BioGRID) [PMID 28514442, 33961781]; PF4V1 (BioGRID) [PMID 33961781]; PFAS (BioGRID) [PMID 22939629]; PKNOX1 (BioGRID) [PMID 33229537]; PNLIPRP1 (IntAct/BioGRID) [PMID 28514442, 33961781]; POGLUT1 (BioGRID) [PMID 33961781]; POLDIP3 (IntAct/BioGRID) [PMID 28514442, 33961781]; PROSER2 (BioGRID) [PMID 33961781]; PRSS23 (IntAct/BioGRID) [PMID 28514442, 33961781]; PSG1 (BioGRID) [PMID 26186194]; PTPRS (IntAct/BioGRID/HPRD) [PMID 16169070]; RABGEF1 (IntAct/BioGRID) [PMID 28514442, 33961781]; RASD1 (BioGRID) [PMID 33961781]; RECQL4 (BioGRID/HPRD) [PMID 15317757]; RGS4 (BioGRID) [PMID 34893540]; RPUSD4 (BioGRID) [PMID 33961781]; SAXO4 (IntAct/BioGRID) [PMID 28514442, 33961781]; SCML4 (IntAct/BioGRID) [PMID 26186194, 28514442, 33961781]; SEM1 (IntAct/BioGRID) [PMID 24811749]; SERPINB9 (IntAct/BioGRID/HPRD) [PMID 16169070]; SHFL (BioGRID) [PMID 33961781]; SIL1 (IntAct/BioGRID) [PMID 28514442, 33961781]; SIPA1L2 (BioGRID) [PMID 33961781]; SPAG11A (BioGRID) [PMID 33961781].
UBR1 interacts with SPATA24 (IntAct/BioGRID) [PMID 28514442, 33961781]; SPCS3 (BioGRID) [PMID 33961781]; SPINK2 (IntAct/BioGRID) [PMID 28514442, 33961781]; SPRED1 (IntAct) [PMID 32814053]; SPRY2 (IntAct/BioGRID) [PMID 21900206]; SPSB4 (BioGRID) [PMID 33961781]; SULF2 (BioGRID) [PMID 33961781]; TAC3 (IntAct/BioGRID/HPRD) [PMID 16169070]; TGFB1 (IntAct/BioGRID) [PMID 26186194, 27684187, 28514442, 33961781]; TIRAP (IntAct/BioGRID) [PMID 21903422]; TP53I3 (IntAct/BioGRID/HPRD) [PMID 16169070]; TRIM67 (BioGRID) [PMID 36215168]; TTR (IntAct) [PMID 32814053]; UBC (BioGRID) [PMID 17550899]; UBE2A (IntAct/BioGRID) [PMID 21900206, 25582440]; UBE2B (IntAct/DIP/BioGRID/HPRD) [PMID 16169070, 21422291, 25582440, 35355521]; UBE2D1 (BioGRID) [PMID 11278995]; UBE2D2 (BioGRID) [PMID 29643511]; UBE2Z (BioGRID) [PMID 21816346]; UBR2 (HPRD) [PMID 15317757]; UBXN1 (IntAct/BioGRID) [PMID 18775313]; UBXN7 (IntAct/BioGRID) [PMID 18775313]; UCHL3 (BioGRID) [PMID 22939629]; USP15 (BioGRID) [PMID 35831314]; USP5 (BioGRID) [PMID 22939629].
UBR1 interacts with VARS1 (BioGRID) [PMID 35831314]; VCL (BioGRID) [PMID 22939629]; VIM (IntAct/BioGRID) [PMID 28514442, 33961781]; VIRMA (BioGRID) [PMID 29507755]; WNT10A (BioGRID) [PMID 33961781]; XPO1 (BioGRID) [PMID 22939629]; YJU2B (IntAct/BioGRID) [PMID 26186194, 28514442, 33961781]; ZNF383 (BioGRID) [PMID 33961781]; ZNF593 (BioGRID) [PMID 22939629]; ZRANB1 (BioGRID) [PMID 33853758].